Transcription factor: ZNF625 (zinc finger protein 625)
Organism: Homo sapiens
Source: ChEA3 tissue library, endocrine glands
Content: genes co-expressed with the factor in samples of this tissue

Co-expressed genes (300):
CTD-2666L21.2, LIN54, ZNF441, RP4-814D15.1, ZNF620, MAGEA1, SUCLA2P2, CTDSPL2, YES1, TET1P1, MKLN1, MAGEA12, ZNF627, RBL1, RP11-272L13.4, ZNF887P, FAM111B, EGFL6, XRCC2, H4C14, PAXBP1, MAGEC2, NCR3LG1, ARL5B, ARRDC4,
AC073091.2, RP11-30H9.1, RAD17P2, RALGAPA1P1, RP11-959I15.1, MTND4P32, SRPK2, RBM24, MAGEA9B, RAB9BP1, H2AC15, CXADR, SCML1, SLC25A17, RAB8B, ZBTB11, AKAP9, SOCS4, CTBP2P8, SHOX2, RP11-335E8.1, RASAL2, RP11-406H23.5, DYRK3, PPP1R12A,
GPNMB, RP11-1070B7.2, OTOGL, MYH13, FERMT2, NUP58, RP3-407E4.4, GCNT1P2, SLC19A2, RPL21P121, H2AC16, RBM15, MCM7, VMA21, ZNF367, H2AC11, HMGB1P14, RP11-606P2.1, RP11-225N10.3, ZNF433, H4C4, RLF, RPL23AP30, CRYZP1, GPR3,
RP11-673E1.3, ISL2, CFHR3, NPAT, RP11-403B2.10, KRT18P54, ZNF184, PLD6, MMP16, RCOR1, FRAT2, RP11-371E8.4, SEPTIN7P6, ZNF44, RNGTT, GNG12, LBP, RP11-272L13.2, PDE12, MRPS18BP2, H2BP1, ZNF644, ADAM20, VAPA, TAS2R46,
DUTP2, MTND5P26, GAS2L3, NUFIP2, IFRD1, RP11-393I2.2, HNRNPA1P29, ZBTB10, ATAD2, EPHA5, HRK, DTL, ZBTB34, EZH2, RP11-560A7.1, ZNF443, PHB1P12, ARRDC3, VCX3A, B3GNT5, CSAG1, ATP6V1B2, GNAT3, CKS1BP3, WDR20,
RP11-114M5.1, CTD-2269E23.2, RP11-1070B7.3, ARHGAP5, RRAGD, ARF1P3, PAGE2, ELL, OCLM, REV3L, HACD2, CDC25A, PTGS2, KRASP1, H2BC12L, KRT12, HELLS, RP11-39C10.1, H3C3, LCORL, MTATP6P19, CD70, ZKSCAN8, H2BC17, BAG4,
RP11-235P11.1, H2AC18, CNOT4, RP11-575G13.2, ZNF680P1, DNTTIP2, DSCR4, RP11-1012A1.7, ZNF700, LTN1, MAGEA3, MTPN, NF1P4, C9orf152, CHD1, ZNF852, NUP153, MAGEA2B, MAGEA2, ZNF442, CTD-2540L5.9, ZNF35, CTD-2006C1.10, ZFYVE1, RBM27,
SLC39A14, RP11-173G21.1, SGPP1, YWHAG, PDHA1P1, SDCBP, H2AC14, EEF1A1P29, NEU1, AMD1, USP37, BRAF, BLZF1, LINC02898, FANCB, H2AC7, AC004980.7, CEP152, CTD-2522E6.4, RPSAP13, TMEM38B, OBP2A, CCNT1, RP11-157K17.5, ZNF805,
HBP1, MTCYBP32, EREG, H3C7, TRPC4, PRELID1P1, CLDND1, SMURF1, KLHL11, OR2L1P, COX6A1P2, PEX13, ZNF695, TAS2R18P, ZSCAN20, ZNF844, COX7B2, MCM10, C4orf46, E2F3, EFL1P2, H2AC17, DBF4P1, HDGFL1, AC023128.2,
NAMPTP1, ZNF136, THAP12P3, RP11-160A9.3, WDR76, HES4, MARCKS, AC004980.10, RP11-274B21.1, RGS13, KRTAP19-1, PCSK1, RP11-18B3.2, TAF9, TNFAIP6, RP11-330M2.4, LAMP2, TYRO3P, ZNF410, TAS2R50, GAPVD1, ODC1, GARRE1, PPM1AP1, RP11-601H16.1,
ZNF398, ZNF625-ZNF20, RPL7AP65, WNT16, H4C3, CTB-152G17.5, HASPIN, RIMBP3C, KPNA4, PCDH20, MFAP3, PTAR1, RPRD1B, INIP, SRFBP1, FERP1, MARK2P8, AP1S2, EAF1, TIPARP, RRN3, ONECUT2, HAPLN1, RPL23AP48, MTCO2P19,
RLIM, KIF24, MTCO3P19, CTD-2008O4.1, KBTBD11-OT1, ZNF292, AC006539.3, RBM48P1, HIF1A, ZNF451, RP11-1174L13.2, RP11-767N6.2, RABGEF1, VDAC1P12, H4C8, MAGEA10, ZNF586, PAICSP1, AC009022.1, RP11-635N19.2, DMRTA1, RP11-757C15.4, CTD-2561J22.2, RP1-224A6.8, RP11-74D7.1
